GO term: RNA endonuclease activity
Species: Arabidopsis thaliana
Database: Gene Ontology annotations
Description: Catalysis of the cleavage of ester linkages within ribonucleic acid by creating internal breaks.
Identifier: GO:0004521
Synonyms: endoribonuclease activity
Parent terms: is a endonuclease activity; is a RNA nuclease activity
Child terms with annotated genes: tRNA-intron lyase activity (3); RNA endonuclease activity producing 5'-phosphomonoesters, hydrolytic mechanism (86); ribonuclease T2 activity (5); rRNA endonuclease activity (1)
Aspect: molecular function
Evidence codes: IBA biological aspect of ancestor; IDA direct assay; IEA electronic annotation; IMP mutant phenotype

Genes annotated directly (17):
- AGO1 (Stabilizer of iron transporter SufD / Polynucleotidyl transferase): enables, IDA PMID:16081530; IBA
- AGO4 (Argonaute family protein): enables, IMP PMID:16998468; IMP PMID:28002617; IDA PMID:36746605; IBA
- AT2G25870 (haloacid dehalogenase-like hydrolase family protein): enables, IDA PMID:25810095; IBA
- AT2G30350 (Excinuclease ABC, C subunit, N-terminal): enables, IDA PMID:28321834
- AT3G11870 (Endoribonuclease/protein kinase IRE1-like protein): enables, IEA; IBA
- AT5G41190 (RNA-binding NOB1-like protein): enables, IDA PMID:23382868; IEA; IBA
- AtCaN2 (Ca(2+)-dependent nuclease family protein): enables, IDA PMID:22450164; IBA
- BFN1 (bifunctional nuclease i): enables, IDA PMID:23620482; IEA
- CPSF30 (cleavage and polyadenylation specificity factor 30): enables, IDA PMID:17576667
- ENDO2 (endonuclease 2): enables, IDA PMID:23620482; IEA
- ENDO3 (endonuclease 3): enables, IDA PMID:23620482; IEA
- ENDO4 (endonuclease 4): enables, IDA PMID:23620482; IEA
- ENDO5 (endonuclease 5): enables, IDA PMID:23620482; IEA
- IRE1-1 (inositol requiring 1-1): enables, IDA PMID:21482766; IEA; IBA
- IRE1A (Endoribonuclease/protein kinase IRE1-like protein): enables, IMP PMID:11706177; IEA; IBA
- RNEE/G (RNAse E/G-like protein): enables, IDA PMID:18515828
- RNS2 (ribonuclease 2): enables, IDA PMID:21199950; IBA

Genes annotated directly: enables, IBA (22):
- AT5G38747 (uncharacterized protein)
- RNS3 (ribonuclease 3)
- AGO6 (Argonaute family protein)
- AGO7 (Argonaute family protein)
- AGO10 (Stabilizer of iron transporter SufD / Polynucleotidyl transferase)
- CPSF73-I (cleavage and polyadenylation specificity factor 73-I)
- AT5G22100 (RNA cyclase family protein)
- AGO3 (ARGONAUTE 3)
- RNS1 (ribonuclease 1)
- CPSF73-II (cleavage and polyadenylation specificity factor 73 kDa subunit-II)
- emb2746 (RNA-metabolising metallo-beta-lactamase family protein)
- AT5G21030 (PAZ domain-containing protein / piwi domain-containing protein)
- AT1G14220 (Ribonuclease T2 family protein)
- Tudor1 (TUDOR-SN protein 1)
- AGO9 (Argonaute family protein)
- Tudor2 (TUDOR-SN protein 2)
- AGO2 (Argonaute family protein)
- AGO5 (Argonaute family protein)
- AT1G14210 (Ribonuclease T2 family protein)
- CAN (Ca-2+ dependent nuclease)
- AT2G02410 (yacP-like NYN domain protein)
- AT5G12220 (las1-like family protein)

Further genes annotated to more specific terms (89):
- AT1G04625 (Polynucleotidyl transferase, ribonuclease H-like superfamily protein)
- AT1G10000 (Ribonuclease H-like superfamily protein)
- AT1G24090 (RNase H family protein)
- AT1G27220 (paired amphipathic helix repeat-containing protein)
- AT1G27870 (Polynucleotidyl transferase, ribonuclease H-like superfamily protein)
- AT1G47497 (Polynucleotidyl transferase, ribonuclease H-like superfamily protein)
- AT1G50160 (ribonuclease H superfamily polynucleotidyl transferase)
- AT1G52990 (thioredoxin family protein)
- AT1G55140 (Ribonuclease III family protein)
- AT1G65750 (pseudo)
- AT1G66045 (reverse transcriptase-like protein)
- AT1G77815 (ribonuclease H superfamily polynucleotidyl transferase)
- AT2G02650 (Ribonuclease H-like superfamily protein)
- AT2G04420 (Polynucleotidyl transferase, ribonuclease H-like superfamily protein)
- AT2G06845 (Beta-galactosidase related protein)
- AT2G11205 (reverse transcriptase-like protein)
- AT2G13980 (Polynucleotidyl transferase, ribonuclease H-like superfamily protein)
- AT2G16520 (RING/U-box protein with C6HC-type zinc finger protein)
- AT2G19610 (RING/U-box superfamily protein)
- AT2G21420 (IBR domain containing protein)
- AT2G25100 (Polynucleotidyl transferase, ribonuclease H-like superfamily protein)
- AT2G25360 (RING/U-box superfamily protein)
- AT2G25370 (RING/U-box superfamily protein)
- AT2G26130 (RING/U-box protein with C6HC-type zinc finger)
- AT2G26135 (RING/U-box protein with C6HC-type zinc finger)
- AT2G33160 (glycoside hydrolase family 28 protein / polygalacturonase (pectinase) family protein)
- AT2G34320 (Polynucleotidyl transferase, ribonuclease H-like superfamily protein)
- AT2G46460 (Polynucleotidyl transferase, ribonuclease H-like superfamily protein)
- AT3G01410 (Polynucleotidyl transferase, ribonuclease H-like superfamily protein)
- AT3G09510 (Ribonuclease H-like superfamily protein)
- AT3G13740 (Ribonuclease III family protein)
- AT3G15140 (Polynucleotidyl transferase, ribonuclease H-like superfamily protein)
- AT3G23320 (Polynucleotidyl transferase, ribonuclease H-like superfamily protein)
- AT3G25270 (Ribonuclease H-like superfamily protein)
- AT3G32130 (non-LTR retroelement reverse transcriptase)
- AT3G43750 (RING/U-box protein with C6HC-type zinc finger domain-containing protein)
- AT3G43837 (reverse transcriptase-like protein)
- AT3G45460 (IBR domain containing protein)
- AT3G45480 (RING/U-box protein with C6HC-type zinc finger)
- AT3G45490 (reverse transcriptase-like protein)
- AT3G45500 (uncharacterized protein)
- AT3G45560 (zinc finger (C3HC4-type RING finger) family protein)
- AT3G45570 (RING/U-box protein with C6HC-type zinc finger domain-containing protein)
- AT3G45577 (tRNA-intron endonuclease)
- AT3G45580 (RING/U-box protein with C6HC-type zinc finger)
- AT4G03040 (uncharacterized protein)
- AT4G03292 (Polynucleotidyl transferase, ribonuclease H-like superfamily protein)
- AT4G09490 (Polynucleotidyl transferase, ribonuclease H-like superfamily protein)
- AT4G09775 (non-LTR retroelement reverse transcriptase)
- AT4G19670 (RING/U-box superfamily protein)
- AT4G29090 (Ribonuclease H-like superfamily protein)
- AT4G37510 (Ribonuclease III family protein)
- AT5G07640 (RING/U-box superfamily protein)
- AT5G19270 (reverse transcriptase-like protein)
- AT5G26617 (reverse transcriptase-like protein)
- AT5G33330 (Polynucleotidyl transferase, ribonuclease H-like superfamily protein)
- AT5G37560 (RING/U-box superfamily protein)
- AT5G38920 (Polynucleotidyl transferase, ribonuclease H-like superfamily protein)
- AT5G42905 (Polynucleotidyl transferase, ribonuclease H-like superfamily protein)
- AT5G42965 (Polynucleotidyl transferase, ribonuclease H-like superfamily protein)
- AT5G43755 (non-LTR retrolelement reverse transcriptase-like protein)
- AT5G44470 (ribonuclease H superfamily polynucleotidyl transferase)
- AT5G46580 (pentatricopeptide (PPR) repeat-containing protein)
- AT5G51080 (RNase H family protein)
- AT5G52115 (ribonuclease H superfamily polynucleotidyl transferase)
- AT5G60250 (zinc finger (C3HC4-type RING finger) family protein)
- AT5G60430 (antiporter/ drug transporter)
- AT5G61090 (Polynucleotidyl transferase, ribonuclease H-like superfamily protein)
- AT5G65005 (Polynucleotidyl transferase, ribonuclease H-like superfamily protein)
- CPZ (Metallo-hydrolase/oxidoreductase superfamily protein)
- DBR1 (debranching enzyme 1)
- DCL1 (dicer-like 1)
- DCL2 (dicer-like 2)
- DCL3 (dicer-like 3)
- DCL4 (dicer-like 4)
- HYL1 (dsRNA-binding domain-like superfamily protein)
- NFD2 (Ribonuclease III family protein)
- POP1 (ribonuclease Ps)
- PRORP1 (proteinaceous RNase P 1)
- PRORP2 (proteinaceous RNase P 2)
- PRORP3 (proteinaceous RNase P 3)
- RTL1
- RTL2 (RNAse THREE-like protein 2)
- RTL3 (RNAse THREE-like protein 3)
- SEN1
- SEN2 (splicing endonuclease 2)
- TRZ1 (tRNAse Z1)
- TRZ3 (tRNAse Z3)
- TRZ4 (tRNAse Z4)
